Organism: Bos taurus
Source: Gene Ontology annotations
Aspect: molecular function
Evidence codes: IBA biological aspect of ancestor; IEA electronic annotation; ISS sequence or structural similarity

Genes annotated directly (4):
- ITPR2 (inositol 1,4,5-trisphosphate receptor type 2): enables, IEA; IBA; ISS
- A0AAA9S9T4: enables, IEA
- ITPR1 (inositol 1,4,5-trisphosphate receptor type 1): enables, IEA; ISS; IBA
- ITPR3 (inositol 1,4,5-trisphosphate receptor type 3): enables, IEA; IBA; ISS

GO term: inositol 1,4,5-trisphosphate-gated calcium channel activity
Enables the transmembrane transfer of a calcium ion by a channel that opens when inositol 1,4,5-trisphosphate (IP3) has been bound by the channel complex or one of its constituent parts.
Identifier: GO:0005220
Synonyms: inositol 1,4,5-trisphosphate-sensitive calcium-release channel activity; inositol-1,4,5-trisphosphate receptor activity; InsP3 receptor; IP3 receptor activity
Parent terms: is a intracellularly gated calcium channel activity
Child terms with annotated genes: inositol 1,4,5-trisphosphate receptor activity involved in regulation of postsynaptic cytosolic calcium levels (1)
